GO term: protein-containing complex assembly
Species: Escherichia coli K-12
Database: Gene Ontology annotations
Description: The aggregation, arrangement and bonding together of a set of macromolecules to form a protein-containing complex.
Identifier: GO:0065003
Synonyms: cellular protein complex assembly
Parent terms: is a cellular component assembly; is a protein-containing complex organization
Child terms with annotated genes: septin ring assembly (1); cytochrome complex assembly (14); protein-RNA complex assembly (49); respiratory chain complex II assembly (1); chaperone-mediated protein complex assembly (2); protein polymerization (1); protein complex oligomerization (79); protein-DNA complex assembly (3)
Aspect: biological process
Evidence codes: IDA direct assay; IMP mutant phenotype; NAS non-traceable author statement

Genes annotated directly (13):
- hypD (Fe-(CN)2CO cofactor assembly scaffold protein HypD): involved in, NAS PMID:23022438; IDA PMID:25184670
- hypB (hydrogenase isoenzymes Ni(2(+)) incorporation protein HypB): involved in, NAS PMID:27951644
- dnaJ (chaperone protein DnaJ): involved in, IDA PMID:9103205
- hycH (formate hydrogenlyase assembly protein): acts upstream of or within, IDA PMID:28718449
- dnaK (chaperone protein DnaK): involved in, IDA PMID:9103205
- hypF (carbamoyl--): involved in, IDA PMID:15291820
- hypA (hydrogenase 3 Ni(2(+)) incorporation protein HypA): involved in, NAS PMID:27951644
- yidC (membrane protein insertase YidC): involved in, IMP PMID:18456666
- grpE (nucleotide exchange factor GrpE): involved in, IMP PMID:9103205
- rpoZ (RNA polymerase subunit omega): acts upstream of or within, IDA PMID:11531998
- hybG (hydrogenase maturation factor HybG): involved in, IDA PMID:25184670
- hypC (hydrogenase maturation factor HypC): involved in, NAS PMID:23022438
- hypE (carbamoyl dehydratase HypE): involved in, IDA PMID:15291820; NAS PMID:23022438; IDA PMID:25184670

Complexes and other annotated entities (4):
- HypCDE Ni-hydrogenase maturation complex: involved in, NAS PMID:23022438
- HypEF Ni-hydrogenase maturation complex: involved in, IDA PMID:15291820
- Hybg-HypDE Ni-hydrogenase maturation complex: involved in, IDA PMID:25184670
- HypAB Ni-hydrogenase maturation complex: involved in, NAS PMID:27951644

Further genes annotated to more specific terms (150):
- rpsA (30S ribosomal subunit protein S1)
- ccmE (periplasmic heme chaperone)
- rluD (23S rRNA pseudouridine(1911/1915/1917) synthase)
- rpsB (30S ribosomal subunit protein S2)
- bipA (50S ribosomal subunit assembly factor BipA)
- rsmA (16S rRNA (A(1518)/A(1519))-N(6)-dimethyltransferase)
- pyrB (aspartate carbamoyltransferase catalytic subunit)
- nrfE (putative cytochrome c-type biogenesis protein NrfE)
- sdhE (FAD assembly factor)
- era (30S ribosomal subunit maturation GTPase Era)
- purU (formyltetrahydrofolate deformylase)
- torD (trimethylamine-N-oxide reductase-specific chaperone)
- rpmC (50S ribosomal subunit protein L29)
- rplP (50S ribosomal subunit protein L16)
- rimP (ribosome maturation factor RimP)
- pyrG (CTP synthetase)
- rplX (50S ribosomal subunit protein L24)
- can (carbonic anhydrase 2)
- rpsU (30S ribosomal subunit protein S21)
- yfaU (2-keto-3-deoxy-L-rhamnonate aldolase)
- rihA (pyrimidine-specific ribonucleoside hydrolase RihA)
- rpsH (30S ribosomal subunit protein S8)
- folM (dihydromonapterin reductase)
- eutS (putative ethanolamine catabolic microcompartment shell protein EutS)
- mscS (small conductance mechanosensitive channel MscS)
- rpsQ (30S ribosomal subunit protein S17)
- ftsZ (cell division protein FtsZ)
- rpsE (30S ribosomal subunit protein S5)
- rplS (50S ribosomal subunit protein L19)
- kdsD (D-arabinose 5-phosphate isomerase KdsD)
- rihB (pyrimidine-specific ribonucleoside hydrolase RihB)
- rapZ (RNase adaptor protein RapZ)
- rplK (50S ribosomal subunit protein L11)
- rimM (ribosome maturation factor RimM)
- dbpA (ATP-dependent RNA helicase DbpA)
- rne (ribonuclease E)
- rpsO (30S ribosomal subunit protein S15)
- dut (dUTP diphosphatase)
- fabI (enoyl-)
- ccmD (cytochrome c maturation protein D)
- yihS (sulfoquinovose isomerase)
- rpmB (50S ribosomal subunit protein L28)
- ccmB (cytochrome c maturation protein B)
- pfkA (6-phosphofructokinase 1)
- zapA (cell division protein ZapA)
- gldA (L-1,2-propanediol dehydrogenase/glycerol dehydrogenase)
- cpoB (cell division coordinator CpoB)
- cusC (copper/silver export system outer membrane channel)
- ansA (L-asparaginase 1)
- rplV (50S ribosomal subunit protein L22)
- gabD (succinate-semialdehyde dehydrogenase (NADP(+)) GabD)
- rpsT (30S ribosomal subunit protein S20)
- narW (NarW, putative private chaperone for NarZ nitrate reductase subunit)
- ompF (outer membrane porin F)
- gmhA (D-sedoheptulose 7-phosphate isomerase)
- srlD (sorbitol-6-phosphate 2-dehydrogenase)
- rplY (50S ribosomal subunit protein L25)
- kbaY (tagatose-1,6-bisphosphate aldolase 1)
- rpsD (30S ribosomal subunit protein S4)
- rplQ (50S ribosomal subunit protein L17)
- rplB (50S ribosomal subunit protein L2)
- aspA (aspartate ammonia-lyase)
- rpsP (30S ribosomal subunit protein S16)
- guaB (inosine 5'-monophosphate dehydrogenase)
- sdhD (succinate:quinone oxidoreductase, membrane protein SdhD)
- ppc (phosphoenolpyruvate carboxylase)
- der (50S ribosomal subunit stability factor)
- rpsG (30S ribosomal subunit protein S7)
- eutM (putative ethanolamine catabolic microcompartment shell protein EutM)
- gutQ (D-arabinose 5-phosphate isomerase GutQ)
- rsfS (ribosomal silencing factor RsfS)
- rlmE (23S rRNA 2'-O-ribose U2552 methyltransferase)
- obgE (GTPase ObgE)
- tauD (taurine dioxygenase)
- betB (betaine aldehyde dehydrogenase)
- rplE (50S ribosomal subunit protein L5)
- rpsC (30S ribosomal subunit protein S3)
- yjgA (putative ribosome biogenesis factor YjgA)
- tar (methyl-accepting chemotaxis protein Tar)
- nagA (N-acetylglucosamine-6-phosphate deacetylase)
- glgC (glucose-1-phosphate adenylyltransferase)
- speA (biosynthetic arginine decarboxylase)
- sdhC (succinate:quinone oxidoreductase, membrane protein SdhC)
- pepP (Xaa-Pro aminopeptidase)
- rplA (50S ribosomal subunit protein L1)
- rpmD (50S ribosomal subunit protein L30)
- hspQ (heat shock protein HspQ)
- dcd (dCTP deaminase)
- mgsA (methylglyoxal synthase)
- ybgI (radiation resistance protein YbgI)
- rplF (50S ribosomal subunit protein L6)
- prs (ribose-phosphate diphosphokinase)
- ccmA (cytochrome c maturation protein A)
- rpmG (50S ribosomal subunit protein L33)
- rpsN (30S ribosomal subunit protein S14)
- rplT (50S ribosomal subunit protein L20)
- yihU (3-sulfolactaldehyde reductase)
- ssuD (FMNH2-dependent alkanesulfonate monooxygenase)
- uvrB (UvrABC excision nuclease subunit B)
- ccmC (cytochrome c maturation protein C)
- hscB
- dnaT (primosomal protein DnaT)
- ppnN (nucleotide 5'-monophosphate nucleosidase)
- rpmA (50S ribosomal subunit protein L27)
- rpmF (50S ribosomal subunit protein L32)
- rhaA (L-rhamnose isomerase)
- xapA (xanthosine phosphorylase)
- nrfF (putative formate-dependent nitrite reductase complex subunit NrfF)
- argR (DNA-binding transcriptional dual regulator ArgR)
- rarA (replication-associated recombination protein A)
- yieF (quinone reductase)
- yeiG (S-formylglutathione hydrolase/S-lactoylglutathione hydrolase)
- moaB (protein MoaB)
- rplW (50S ribosomal subunit protein L23)
- nusA (transcription termination/antitermination protein NusA)
- ubiD (3-octaprenyl-4-hydroxybenzoate decarboxylase)
- ydiF (putative acetate-CoA transferase YdiF)
- srmB (ATP-dependent RNA helicase SrmB)
- yhbY (ribosome assembly factor YhbY)
- hiuH (hydroxyisourate hydrolase/transthyretin-related protein)
- rsgA (ribosome small subunit-dependent GTPase A)
- gshB (glutathione synthetase)
- hpt (hypoxanthine phosphoribosyltransferase)
- mfd (transcription-repair coupling factor)
- gltA (citrate synthase)
- adhE (fused acetaldehyde-CoA dehydrogenase and Fe-dependent alcohol dehydrogenasealdehyde/alcohol dehydrogenase AdhE)
- deaD (ATP-dependent RNA helicase DeaD)
- ypjD (cytochrome c assembly family protein)
- eutN (putative ethanolamine catabolic microcompartment shell protein EutN)
- uvrA (UvrABC excision nuclease subunit A)
- ansB (L-asparaginase 2)
- ydfG (3-hydroxy acid dehydrogenase YdfG)
- metC (cystathionine beta-lyase/L-cysteine desulfhydrase/alanine racemase)
- ccmG (thiol:disulfide oxidoreductase CcmG)
- gpt (xanthine-guanine phsophoribosyltransferase)
- nadR (DNA-binding transcriptional repressor/NMN adenylyltransferase NadR)
- ydjI (L-glycero-L-galacto-octuluronate-1-phosphate aldolase)
- rraA (ribonuclease E inhibitor protein A)
- secB (protein export chaperone SecB)
- ccmH (holocytochrome c synthase CcmH component)
- dsbD (thiol-disulfide exchange protein DsbD)
- ccmF (holocytochrome c synthase CcmF component)
- patD (gamma-aminobutyraldehyde dehydrogenase)
- matP (macrodomain Ter protein)
- rfbA (glucose-1-phosphate thymidylyltransferase 1)
- narJ (nitrate reductase 1 molybdenum cofactor assembly chaperone)
- rplC (50S ribosomal subunit protein L3)
- thrA (fused aspartate kinase/homoserine dehydrogenase 1)
- ldhA (D-lactate dehydrogenase)
- ridA (enamine/imine deaminase, redox-regulated chaperone)
